Organism: Homo sapiens
Source: Probes & Drugs

Targets (4):
- CDK2 (cyclin dependent kinase 2): biochemical pActivity 8.05
- CDK1 (cyclin dependent kinase 1): biochemical pActivity 8.22
- CDK4 (cyclin dependent kinase 4): biochemical pActivity 6.64
- FOLP: biochemical pActivity 5.1

Compound: PD176882
